# sex comb development (GO:0045498)

Organism: Drosophila melanogaster
Source: FlyEnrichr library GO Biological Process GeneRIF Predicted zscore
Set type: genes predicted for the term from their co-expression with genes already linked to it

Genes (96):
AMPKalpha AP-2alpha Asx Atx2 Axn bab2 boss Bruce bs Ca-alpha1D cac Calx CanA1 cno crb csw CycG Dab DCP2 DCTN1-p150 didum dlp DMAP1 dnr1 dom
DopEcR dx egl eIF4G1 EndoA Fife flfl ftz-f1 Fur1 GEFmeso GluClalpha Gr22e hppy Ir84a Khc-73 kis lap larp Letm1 LIMK1 mask Mhcl milt Mmp2 mon2
na NaCP60E Nmdar1 nompC NSD Nup98-96 oc Or49a Or83c osa oxt pasha Pi4KIIIalpha Piezo psq pyd qvr ras RhoGAP100F rno rtp RyR sca sdk sdt
shot sima siz sky sli slo Sp1 Spt5 Srrm1 ssx su(Hw) syd Tao tay trbl trio tutl unc79 unc80 Vav vn
